microRNA: hsa-miR-6747-3p
Species: Homo sapiens
Database: DIANA-TarBase v9

Targets supported by HITS-CLIP (65):
SRGAP3, TRPM7, ATP2B3, TMEM25, SRSF4, OSBPL8, POLR1C, TLN1, ALS2, HERC1, GON4L, SYNE1, ALDH6A1, ERCC1, EIF2S3, TKT, CORO2B, KAZN, PLCH1, ZBTB11, DLG3, ELP2, ZMYM5, SOBP, PDK2,
PDE7B, USP10, ZBTB20, PLEC, RBM27-POU4F3, PIK3C3, TTC9, BPNT1, MYO18A, BRWD1, LPCAT4, MYO1E, TLN2, RAPGEF3, SMIM13, CAMTA1, RBM27, ENOPH1, EGFR, THUMPD3, GRIA3, PPP1R10, SON, SPATA24, DOCK9,
RFX4, ICA1, TRIO, LYST, PPM1H, SPTY2D1, OSTF1, MAOB, GOLGB1, TIAM2, UPF1, MAST2, NOP9, LRRC7, ECPAS

Targets supported by qCLASH (1):
- RFX5 (regulatory factor X5)
